# PMC5882022 F1

Organism: Homo sapiens
Source: Enrichr library PFOCR Pathways 2023
Set type: genes read from a pathway figure of a published paper
Resource: https://pfocr.wikipathways.org/

Genes (11):
- LIF (LIF interleukin 6 family cytokine)
- MET (MET proto-oncogene, receptor tyrosine kinase)
- NMNAT3 (nicotinamide nucleotide adenylyltransferase 3)
- SIRT1 (sirtuin 1)
- SIRT2 (sirtuin 2)
- SIRT3 (sirtuin 3)
- SIRT4 (sirtuin 4)
- SIRT5 (sirtuin 5)
- SIRT6 (sirtuin 6)
- SIRT7 (sirtuin 7)
- STAT3 (signal transducer and activator of transcription 3)

Study: PMC5882022
